# Endocrine cell, Pancreas

Organism: Homo sapiens
Source: CellMarker 2.0
Tissue: Pancreas
Condition: normal

Marker genes (12):
- CHGA (chromogranin A): experiment (PMID 34035279)
- DISP2 (dispatched RND transporter family member 2): experiment (PMID 21947380)
- GCG (glucagon): experiment (PMID 33741532)
- INS (insulin): experiment (PMID 32354994, 34035279)
- Ins1: experiment (PMID 33741532)
- ISL1 (ISL LIM homeobox 1): experiment (PMID 32354994, 34035279)
- LRP11 (LDL receptor related protein 11): experiment (PMID 21947380)
- PPY (pancreatic polypeptide): experiment (PMID 33741532)
- SEZ6L2 (seizure related 6 homolog like 2): experiment (PMID 21947380)
- SLC30A8 (solute carrier family 30 member 8): experiment (PMID 21947380)
- Solute carrier family 30: experiment (PMID 21947380)
- SST (somatostatin): experiment (PMID 33741532)

Cell Ontology: CL:0000163
Papers: Pancreatic islet and progenitor cell surface markers with cell sorting potential. Diabetologia 2011 (PMID 21947380) | Single-cell resolution analysis of the human pancreatic ductal progenitor cell niche. Proceedings of the National Academy of Sciences of the United States of America 2020 (PMID 32354994) | TCF7 is not essential for glucose homeostasis in mice. Molecular metabolism 2021 (PMID 33741532) | A 3D system to model human pancreas development and its reference single-cell transcriptome atlas identify signaling pathways required for progenitor expansion. Nature communications 2021 (PMID 34035279)
